Gene set: GOBP_REGULATION_OF_B_CELL_APOPTOTIC_PROCESS
Species: Homo sapiens
Database: MSigDB 2026.2.Hs, GO biological process
Description: regulation of B cell apoptotic process
Exact source: GO:0002902

Members (13):
- AURKB (aurora kinase B)
- BCL10 (BCL10 immune signaling adaptor)
- BCL6 (BCL6 transcription repressor)
- BTK (Bruton tyrosine kinase)
- CD74 (CD74 molecule)
- FNIP1 (folliculin interacting protein 1)
- FOXP1 (forkhead box P1)
- IL10 (interleukin 10)
- IL2 (interleukin 2)
- IRS2 (insulin receptor substrate 2)
- MIF (macrophage migration inhibitory factor)
- NOC2L (NOC2 like nucleolar associated transcriptional repressor)
- ORMDL3 (ORMDL sphingolipid biosynthesis regulator 3)
